# Acquired Von Willebrand'S Disease

Organism: Homo sapiens
Source: Harmonizome dataset DisGeNET Gene-Disease Associations
Set type: disease
Association: gene-disease associations curated from genetic association studies
Measurement: genetic association by data aggregation from genome-wide association and other genetic association studies

Genes (7):
- B2M (beta-2-microglobulin)
- CALR (calreticulin)
- COX8A (cytochrome c oxidase subunit 8A)
- JAK2 (Janus kinase 2)
- SERPINA5 (serpin family A member 5)
- VWF (von Willebrand factor)
- WDTC1 (WD and tetratricopeptide repeats 1)

Link: https://www.disgenet.org/browser/0/1/0/C0272362
